CLIP4 (Homo sapiens): relations recorded in curated interaction databases

CLIP4 interacts with AMPH (IntAct/BioGRID) [PMID 28514442, 33961781]; APP (BioGRID) [PMID 21244100, 21832049]; CDK5RAP2 (IntAct/BioGRID) [PMID 23414517]; CEP170 (IntAct) [PMID 35709258]; CLASP1 (BioGRID) [PMID 35271311]; CLASP2 (BioGRID) [PMID 35271311]; CLIP1 (IntAct/BioGRID) [PMID 23414517]; CMYA5 (IntAct/BioGRID) [PMID 23414517]; DCAF6 (IntAct/BioGRID) [PMID 23414517, 36688959]; DES (IntAct/BioGRID) [PMID 23414517]; DST (IntAct/BioGRID) [PMID 23414517]; DYNC2LI1 (BioGRID) [PMID 34133714]; GLP1R (BioGRID) [PMID 26272612]; HSF2BP (IntAct/BioGRID) [PMID 32296183]; JAKMIP1 (BioGRID) [PMID 33961781]; JAKMIP2 (IntAct/BioGRID) [PMID 25416956, 32296183]; KIF1B (IntAct/BioGRID) [PMID 23414517]; KIFC3 (IntAct/BioGRID) [PMID 25416956, 32296183]; LZTS2 (IntAct/BioGRID) [PMID 25416956]; MAGEA12 (IntAct/BioGRID) [PMID 25416956, 32296183]; MAP7 (IntAct/BioGRID) [PMID 32296183]; MAP7D1 (IntAct/BioGRID) [PMID 23414517]; MEOX2 (BioGRID) [PMID 32296183]; MYBPC1 (IntAct/BioGRID) [PMID 23414517]; MYH3 (IntAct/BioGRID) [PMID 23414517].
CLIP4 interacts with MYORG (IntAct/BioGRID) [PMID 28514442, 33961781]; PDE4DIP (IntAct/BioGRID) [PMID 23414517]; PEG10 (IntAct/BioGRID) [PMID 23414517]; PRKAA1 (BioGRID) [PMID 35271311]; PRNP (BioGRID) [PMID 36543142]; RPS13 (BioGRID) [PMID 34133714]; RPS27L (BioGRID) [PMID 34133714]; RUNX1 (IntAct) [PMID 35914814]; SIX2 (IntAct/BioGRID) [PMID 32296183]; SON (IntAct/BioGRID) [PMID 23414517]; TACC3 (BioGRID) [PMID 30217970]; TAF1 (IntAct/BioGRID) [PMID 23414517]; TNNT1 (IntAct/BioGRID) [PMID 23414517]; TNNT3 (IntAct/BioGRID) [PMID 23414517]; TPM1 (IntAct/BioGRID) [PMID 23414517]; TRIM32 (IntAct/BioGRID) [PMID 25416956, 32296183]; TRIP13 (IntAct/BioGRID) [PMID 32296183]; TTN (IntAct/BioGRID) [PMID 23414517]; TUBB4B (BioGRID) [PMID 35271311]; TULP3 (IntAct/BioGRID) [PMID 23414517]; UBE2O (BioGRID) [PMID 33961781]; ZNF114 (IntAct/BioGRID) [PMID 25416956, 31515488, 32296183].